Organism: Homo sapiens
Source: Harmonizome dataset DisGeNET Gene-Disease Associations
Set type: disease
Association: gene-disease associations curated from genetic association studies
Measurement: genetic association by data aggregation from genome-wide association and other genetic association studies

Genes (174):
CES2, ANKK1, SRCIN1, CDNF, GABBR1, GABRA2, COL21A1, KCTD20, GHRL, PDYN, CALY, FGF2, SMARCA4, LINC02210-CRHR1, SMUG1, CRHR1, AVP, HCRT, GALR1, HTR2C, CRHR2, MAP2K1, SMAD3, ESR2, HOMER2,
OPRL1, PIK3CA, CHRM5, NPY2R, GAD1, CREB1, PIK3CG, BRD4, MAPK1, RPS6KA5, PIK3CB, GDNF, HDAC4, GLI2, DRD3, SNCA, ATP9B, CCKBR, OPRD1, BDNF, CAMK2A, FOS, GPHN, ABCB1, SLC6A3,
NGF, BCHE, CES1, SMAD1, PIK3CD, HTR1A, GAD2, SPINT2, TYK2, NPY, CHRNB3, CHRM4, HMGB1, PRMT6, TENM3, RUNX2, NCOR2, PER2, NTNG1, DRD2, CALM1, TAC1, NPS, GRIA1, F2RL3,
JUND, CACNA1D, CCSER1, APOL2, ADRB2, MANEA, SLC18A2, CARTPT, CRH, GSTP1, PNOC, GRK3, SIGMAR1, OPN4, GRIA2, UMOD, GABRG2, TACR3, ATP2C2, TLR3, TPH2, MAPK3, CD160, KLHL5, WDHD1,
AGO2, CLOCK, DRD4, NFAT5, PER1, NLN, COMT, MAOA, SMURF1, EHMT2, NCS1, SLC1A2, LRRC7, EGR1, CHRNA5, HTR2A, GCC1, GRM5, DRD1, ARRB2, OPRK1, STK38, HDAC5, CAMK2B, GRIN1,
MC4R, NR3C1, CHRNA6, SST, FAM53B, CRHBP, ADRA1A, MECP2, DBH, SYT13, SCARB1, NOL3, C1QL2, LEP, CNR1, CALM2, NTNG2, RGS4, OPRM1, NSF, SLC6A4, SMAD5, ICE2, ILK, TLR4,
DNAH8, HOMER1, CAMK4, GRM2, CHRNB4, PRL, PAWR, RHOA, POMC, CDK5, CCR5, TAAR1, FOSB, HCRTR1, NTRK2, BAZ1A, EXTL3, KALRN, ARC, FDFT1, CHRNA3, GPSM1, HTR1B, OR3A2

Gene set: Cocaine Dependence
A drug dependence that is a psychological dependency on the regular use of cocaine. (Human Disease Ontology, DOID_9975)
Link: https://www.disgenet.org/browser/0/1/0/C0600427
